Organism: Sus scrofa
Source: Gene Ontology annotations
Aspect: molecular function
Evidence codes: IEA electronic annotation

Genes annotated directly (1):
- TRMT5 (tRNA methyltransferase 5): enables, IEA

GO term: tRNA (guanine(37)-N1)-methyltransferase activity
Catalysis of the reaction: S-adenosyl-L-methionine + guanine(37) in tRNA = N(1)-methylguanine(37) in tRNA + S-adenosyl-L-homocysteine.
Identifier: GO:0052906
Synonyms: tRNA (guanine(37)-N(1))-methyltransferase activity; tRNA (guanosine(37)-N(1))-methyltransferase activity; tRNA (guanosine(37)-N1-)-methyltransferase activity
Parent terms: is a tRNA (guanine) methyltransferase activity
